Decreased Compact Bone Mass MP:0010962
Mus musculus, Enrichr library MGI Mammalian Phenotype Level 4 2024

Set type: genes associated with a phenotype
Resource: http://www.informatics.jax.org/

Genes (9):
- Cd40 (CD40 antigen)
- Il10 (interleukin 10)
- Lrp5 (low density lipoprotein receptor-related protein 5)
- Mgp (matrix Gla protein)
- Pkd1 (polycystin 1, transient receptor potential channel interacting)
- Mchr1 (melanin-concentrating hormone receptor 1)
- Clstn3 (calsyntenin 3)
- Sfrp4 (secreted frizzled-related protein 4)
- Cd40lg (CD40 ligand)
